SNORA52 (Homo sapiens): relations recorded in curated interaction databases

SNORA52 interacts with SHMT2 (BioGRID) [PMID 22658674]; TRIM25 (BioGRID) [PMID 29117863].